Organism: Mus musculus
Source: Gene Ontology annotations
Aspect: biological process
Evidence codes: IEA electronic annotation; IMP mutant phenotype; ISO sequence orthology

Genes annotated directly (7):
- Acvr2b (activin receptor IIB): involved in, IMP PMID:19903896
- Acvrl1 (activin A receptor, type II-like 1): involved in, IMP PMID:19903896; IEA; ISO
- Bmpr2 (bone morphogenetic protein receptor type 2): involved in, IMP PMID:19903896
- Prox1 (prospero homeobox 1): acts upstream of or within, IMP PMID:19056883 | involved in, IEA; ISO
- Prox2 (prospero homeobox 2): involved in, IEA
- Sox18 (SRY (sex determining region Y)-box 18): acts upstream of or within, IMP PMID:18931657
- Tie1 (tyrosine kinase with immunoglobulin-like and EGF-like domains 1): acts upstream of or within, IMP PMID:20223757

Further genes annotated to more specific terms (2):
- Nr2f2 (nuclear receptor subfamily 2, group F, member 2)
- Pdpn (podoplanin)

GO term: lymphatic endothelial cell differentiation
The process in which a venous blood vessel endothelial cell acquires specialized features of a lymphatic vessel endothelial cell, a thin flattened cell that lines the inside surfaces of lymph vessels.
Identifier: GO:0060836
Parent terms: is a endothelial cell differentiation; part of lymph vessel development
Child terms with annotated genes: lymphatic endothelial cell fate commitment (3)
